Organism: Homo sapiens
Source: Gene Ontology annotations
Aspect: biological process
Evidence codes: IDA direct assay; IEA electronic annotation; IMP mutant phenotype; ISS sequence or structural similarity

Genes annotated directly (7):
- CHGA (chromogranin A): involved in, ISS
- F2 (coagulation factor II, thrombin): involved in, IDA PMID:20164183
- GRP (gastrin releasing peptide): involved in, ISS; IEA
- NRXN1 (neurexin 1): involved in, IDA (has input GRIN1; occurs in cerebral cortex neuron) PMID:26078884
- PKD2 (polycystin 2, transient receptor potential cation channel): involved in, IMP PMID:16223735
- PRKD1 (protein kinase D1): involved in, IDA PMID:35104164
- RGS2 (regulator of G protein signaling 2): involved in, ISS; IEA

GO term: positive regulation of phospholipase C-activating G protein-coupled receptor signaling pathway
Any process that activates or increases the frequency, rate or extent of phospholipase C-activating G protein-coupled receptor signaling pathway.
Identifier: GO:1900738
Synonyms: activation of G protein signaling, coupled to IP3 second messenger (phospholipase C activating); activation of G protein signalling, coupled to IP3 second messenger (phospholipase C activating); activation of G-protein coupled receptor signaling pathway coupled to IP3 second messenger; activation of G-protein signaling, coupled to IP3 second messenger (phospholipase C activating); activation of G-protein signalling, coupled to IP3 second messenger (phospholipase C activating); activation of PLC-activating GPCR signaling pathway
Parent terms: is a positive regulation of G protein-coupled receptor signaling pathway; is a regulation of phospholipase C-activating G protein-coupled receptor signaling pathway
Regulates: positively regulates phospholipase C-activating G protein-coupled receptor signaling pathway
